Gene set: tRNA (guanine) methyltransferase activity (GO:0016423)
Species: Caenorhabditis elegans
Database: WormEnrichr library GO Molecular Function GeneRIF Predicted zscore
Set type: genes predicted for the term from their co-expression with genes already linked to it

Genes (200):
aars-2, aka-1, algn-8, ani-2, atl-1, bath-11, bath-12, bath-19, bath-21, bath-34, bath-7, btb-20, C05D11.1, C09D4.4, C14B1.7, C16A11.3, C16A11.4, C16A11.5, C16C8.21, C17G10.1, C18H2.2, C27D8.4, C27F2.7, C28A5.1, C30G12.6,
cas-2, catp-6, cct-1, cct-2, cct-4, cct-6, cdc-48.1, cgh-1, clk-2, cpb-3, cra-1, cyp-31A3, czw-1, D1044.6, dars-2, dcaf-1, ddx-19, deps-1, dgtr-1, drp-1, duo-1, duo-3, egg-3, egl-45, ego-1,
eif-2A, elpc-1, F23H11.2, F25G6.9, F33G12.3, F44E7.4, F45F2.10, F52C6.3, F54D10.4, F54E12.2, F55A11.4, F59A3.2, farl-11, fask-1, fbxa-122, fbxa-129, fbxa-197, fbxa-198, fbxa-212, fbxa-217, fzo-1, gla-3, glh-2, glp-1, gmps-1,
gtbp-1, H04D03.2, har-2, herd-1, heri-1, him-1, him-3, hpo-40, hrde-1, hrpk-2, hsp-75, htp-3, ima-2, ints-2, K05C4.4, K06B9.4, K09D9.12, K11H3.4, K11H3.8, K12D12.5, kars-1, klc-1, let-716, lotr-1, lrg-1,
M01F1.8, M116.5, mars-1, memi-1, met-2, mip-1, mip-2, mre-11, msh-2, msh-5, msh-6, mspn-1, mut-14, mut-7, natc-1, nefr-1, nfx-1, nish-1, nos-1, npp-12, npp-14, npp-9, nprl-3, ocrl-1, oops-1,
parg-1, pgl-2, pid-4, pid-5, polq-1, prg-1, prg-2, puf-11, puf-5, puf-8, qns-1, R05D3.12, R06C7.2, R07B7.2, R10H10.7, R119.1, rad-54.L, rde-1, rev-3, rmh-1, rpap-2, rpl-11.1, rpn-5, rpoa-2, rrf-3,
rtel-1, sart-3, sdha-2, sep-1, smc-6, snpc-1.4, snpc-4, sun-1, T05H10.1, T07C4.3, T11G6.5, T14B4.1, T21B10.3, T23H2.3, T26A5.2, tag-307, tbcd-1, tpp-2, trd-1, uba-1, vha-7, vps-16, vps-35, vps-8, W02D9.4,
W05F2.6, wago-1, wago-4, wrn-1, xnd-1, xpo-3, Y102A5C.5, Y32B12B.2, Y32B12B.4, Y37H2A.12, Y37H2A.18, Y37H2A.7, Y43E12A.3, Y43F11A.6, Y53C10A.1, Y53C12A.11, Y57A10A.2, Y57A10A.4, Y57A10A.7, ythc-2, zim-3, zipt-7.1, ZK1236.1, ZK973.1, zyg-9
